Organism: Homo sapiens
Source: Harmonizome dataset HMDB Metabolites of Enzymes
Set type: metabolite
Association: protein-metabolite associations by manual literature curation
Measurement: association by literature curation

Genes (34):
- APOA1 (apolipoprotein A1)
- APOA4 (apolipoprotein A4)
- APOA5 (apolipoprotein A5)
- APOB (apolipoprotein B)
- APOC3 (apolipoprotein C3)
- APOE (apolipoprotein E)
- CD36 (CD36 molecule (CD36 blood group))
- CEL (carboxyl ester lipase)
- CES1 (carboxylesterase 1)
- CETP (cholesteryl ester transfer protein)
- CPT1A (carnitine palmitoyltransferase 1A)
- CPT1B (carnitine palmitoyltransferase 1B)
- CPT2 (carnitine palmitoyltransferase 2)
- DGAT1 (diacylglycerol O-acyltransferase 1)
- DGAT2 (diacylglycerol O-acyltransferase 2)
- LIPA (lipase A, lysosomal acid type)
- LIPC (lipase C, hepatic type)
- LIPE (lipase E, hormone sensitive type)
- LIPF (lipase F, gastric type)
- LIPG (lipase G, endothelial type)
- LPL (lipoprotein lipase)
- MGLL (monoglyceride lipase)
- MOGAT1 (monoacylglycerol O-acyltransferase 1)
- MOGAT2 (monoacylglycerol O-acyltransferase 2)
- MOGAT3 (monoacylglycerol O-acyltransferase 3)
- MTTP (microsomal triglyceride transfer protein)
- P4HB (prolyl 4-hydroxylase subunit beta)
- PLB1 (phospholipase B1)
- PNLIP (pancreatic lipase)
- PNLIPRP1 (pancreatic lipase related protein 1)
- PNLIPRP2 (pancreatic lipase related protein 2 (gene/pseudogene))
- PNPLA3 (patatin like domain 3, 1-acylglycerol-3-phosphate O-acyltransferase)
- PNPLA4 (patatin like domain 4, phospholipase and triacylglycerol lipase)
- SLC27A1 (solute carrier family 27 member 1)

Gene set: TG(22:5(7Z,10Z,13Z,16Z,19Z)/18:0/22:6(4Z,7Z,10Z,13Z,16Z,19Z))
Link: http://www.hmdb.ca/metabolites/HMDB55814
